microRNA set: Dusp6
Species: Mus musculus
Database: miEAA, miRTarBase mature

microRNAs (2):
mmu-let-7b-5p, mmu-miR-9-5p
